Gene set: increased density of long bones
Species: Homo sapiens
Database: Harmonizome dataset HPO Gene-Disease Associations
Description: An abnormal increase in the bone density of the long bones. (Human Phenotype Ontology, HP_0006392)
Link: http://compbio.charite.de/hpoweb/showterm?id=HP:0006392
Set type: phenotype
Association: gene-phenotype associations by mapping disease genes to disease phenotypes
Measurement: association by data aggregation

Genes (8):
- ANO5 (anoctamin 5)
- CA2 (carbonic anhydrase 2)
- FLNA (filamin A)
- MTAP (methylthioadenosine phosphorylase)
- SETBP1 (SET binding protein 1)
- SOST (sclerostin)
- TGFB1 (transforming growth factor beta 1)
- TNFSF11 (TNF superfamily member 11)
